Set: MEAN PLATELET VOLUME
Species: Homo sapiens
Database: Enrichr library GWAS Catalog 2025
Set type: genes mapped to variants associated with a trait
Resource: https://www.ebi.ac.uk/gwas

Genes (494):
COL4A1, TBC1D4, PTGES3, PLCB1, ARHGAP15, NELFCD, AP2B1, CAPZA2, HAUS6, ATXN2, TNFRSF13B, EFHC1, DOCK10, MFSD2A, SIN3A, TRIM58, IRAG1, GALK2, PCDHGA3, TBC1D14, CRKL, FRY, ZPR1, PKD2L1, ZMIZ1,
BRD1, SORBS1, PICK1, EML6, BBX, ARHGAP45, GFI1B, YWHAB, TRABD, PBX1, BLTP1, STARD10, SPTA1, PLXND1, ZDHHC14, PCDHGC5, ALOX12, RALB, PITPNM2, TENT5C, PDIA5, LY75, SMAGP, SLC43A2, ZBTB16,
MACROH2A1, CABLES1, PCDHGB1, SMAD5, KALRN, CBX5, OR2W3, CERT1, LY75-CD302, PLCG2, STK38L, MXD1, DIS3L, SNX24, FBXL20, KCNN4, CAVIN1, SLC12A7, ACSL4, RASL10A, COCH, NIN, TESC, CARMIL1, GSTM1,
MCOLN1, DOCK7, NPEPPS, DNM3, TBCD, NOL4L, ADGRF5, PDS5B, FOXK2, HTR3D, BRD3, NREP, ARGFX, PPIF, RAB8A, PCDHGA2, MCM9, REEP3, RAC2, MYO1C, ELOVL5, DIAPH1, CPNE5, SIDT1, HTT,
DENND2C, DDO, ACSL1, PCDHGA10, AFF1, MEIS1, CFAP251, SLFN14, PXT1, BZW2, GRK5, RASIP1, TPM1, RNF145, GCKR, GSE1, EXOC3L2, IFITM2, LFNG, MAP4K5, TMCC2, MSI2, MAST4, FCHO2, NDE1,
ZMYND8, PCDHGA7, F2RL2, PHF20, FGD4, SETBP1, TRMT1, GP6, NFASC, GP5, DAO, PDLIM1, MARK4, MEF2C, ST7L, SPAG7, PATE1, ZNF324B, SH2D6, PRDM16, NCK2, PIK3CB, ZMAT3, PGK1, ACSL5,
KIAA0232, DENND2D, MECOM, PCNX3, CLN3, ETV7, ESYT2, PTPRJ, PCDHGB7, IQGAP2, CELF2, YWHAE, LRRC8A, DSE, PNPLA3, SERPING1, ASF1A, CAVIN2, HLA-C, SPX, IKZF1, ADIPOR1, TUBA1C, MAZ, FGD3,
PCDHGA1, GCSAML, RSPH6A, TERT, LNX2, PFKP, BACE1, P2RX1, CUX1, BAZ2A, TNRC6A, TBCA, AKAP10, STYXL1, PRELID3B, MTMR1, PLEK, FADS1, KCNS1, STRN3, MYO9B, SKP1, CHURC1-FNTB, BCAS1, SYTL4,
NUP88, PCDHGB3, GRK4, PLCE1, CD9, TPM4, MPIG6B, CHD9, RAB11FIP3, MTHFR, CUEDC1, H2AZ2, ZBTB38, CATSPERB, STIM1, SERPINE2, VAV1, BCL2, SIK3, CNTN2, CNN2, RTTN, VWF, PICALM, ICA1L,
ATAD2B, DNTTIP1, FRYL, FAR2, FBXO34, MAP3K11, ELOVL7, CIMAP1A, DLG3, EBF1, CD36, CCBE1, SIRPA, CDC42BPB, TNPO1, SPIN3, DOK2, HSCB, NUP210L, TMEM170B, REST, ZNG1A, ENDOD1, BANK1, DOCK8,
BCL7A, HDAC7, AFF3, PCDHGA8, LDLRAP1, CAPZA1, PCDHGA6, PCDHGA4, ANKS1A, ACTN4, NAA38, SYK, PACSIN2, PTPRC, ABCG8, PCYT1A, RNPEPL1, IL6R, SV2C, GP9, SVEP1, PROSER2, MAX, NQO1, EDC3,
CLDN3, CKAP2L, ARK2N, SPI1, STRN, AAMDC, MEAK7, SIRPD, THAP6, KCTD20, PCDHGA12, MEIOC, PRC1, UCP2, ANKMY1, RBM38, SLC9A9, FADS2, TUBB1, DDX39B, OR9Q1, LRRC8C, FBXL18, LCP1, PDCD5,
PDLIM5, ACAP2, CTSZ, GP1BB, SDCCAG8, HOMEZ, LRRK2, ABO, SLC35B4, NFE2, PLS3, KLF12, HDAC5, A4GALT, RABEP1, RHOF, ANKRD28, MVK, CLIC1, CD151, F2R, RASSF3, MRTFA, PCDHGA5, POLR2A,
RAB3B, SLC22A5, RBBP5, C4BPA, PADI6, MUC8, ARAP1, NID1, DNM1L, ZFPM2, SEMA3F, ITGB3, EPM2A, FNTB, BRF1, SIRPB1, CTSS, PCDHGB2, GP1BA, SLC24A3, PRICKLE3, CD226, ACTN1, DNAJC12, CCDC68,
ASAP1, DNAJC5, TAGLN2, ZNF710, XRCC2, NFATC1, DOCK5, RFX2, GCC2, RAD51B, SLC35D2, TRIM5, DCAF5, KDELR2, MORF4L2, HIP1R, PEAR1, MYB, JMJD1C, FAM53B, CUL4A, ARPC2, SSH1, ACOX1, ZBED4,
BIN2, ST3GAL4, TSC22D2, DSTYK, PIK3CG, TCF12, TRIM40, PVR, COX19, PCDHGA9, APOBR, SLC22A23, TESK2, PAFAH1B1, TAOK1, RIN3, FERMT3, DOCK11, RUNX1, DOK6, COPZ1, EXOC3L4, CATSPERG, STMP1, ITGA2,
POLA1, STK38, MAPRE1, TMEM120B, PSMD9, SNX8, ZNF512B, HLA-B, NOS1AP, PCDHGB6, TBC1D5, NINJ2, SLC22A4, STK4, STXBP5, BET1L, WDR49, TBX6, TMEM131L, PFN1, ARHGAP27, LRCH1, NOS3, NRBF2, U2SURP,
AZIN1, PCDHGA11, PCDHGB4, SETD2, MCF2L, NLRP6, ATAD5, ARID4A, TAF7, S1PR4, GNPDA1, RSBN1, PROCA1, PCDHGC4, SETD1B, FXYD5, ARFIP1, NIBAN1, KIF1B, SEPTIN6, TXK, USP7, CAMTA1, EHD3, AIF1,
PCDHGC3, KLF3, CPS1, PSMG4, SAV1, SEC14L5, CBFA2T3, GALNT2, WIPF1, MTPN, SEPTIN5, PLEC, ST3GAL5, FABP6, MLXIPL, ITPRIP, INPP5K, UBN1, NUCB2, FAM13A, ARHGEF3, CDIPT, RDH13, PSMD13, DENND2B,
ELMO1, LRRC8D, ZBTB10, RCOR1, ITGA2B, SCGB1C1, SHANK3, NECTIN2, KCNE4, FCER1G, GRTP1, ADGRL4, LIN9, MYO5A, SMAP2, SPATA6L, SPTBN1, STARD8, TRANK1
